Organism: Rattus norvegicus
Source: Rat Genome Database disease ontology annotations
Evidence codes: HEP high-throughput expression pattern; IAGP association of genotype and phenotype; IDA direct assay; IEP expression pattern; IMP mutant phenotype; ISO sequence orthology

Genes annotated directly (110):
- Abca1 (ATP binding cassette subfamily A member 1): IEP PMID:17026988; ISO from ClinVar PMID:10431237 | treatment, IEP PMID:23185768
- Abcb1a (ATP binding cassette subfamily B member 1A): ISO from CTD PMID:24502637 | susceptibility, ISO PMID:26922556
- Abcc8 (ATP binding cassette subfamily C member 8): ISO from ClinVar PMID:16613899
- Abcg8 (ATP binding cassette subfamily G member 8): ISO from ClinVar | susceptibility, ISO PMID:12671028
- Ada (adenosine deaminase): treatment, IEP PMID:30679022
- Adipoq (adiponectin, C1Q and collagen domain containing): treatment, IEP PMID:24308182
- Adrb2 (adrenoceptor beta 2): ISO from CTD PMID:16027735
- Adrb3 (adrenoceptor beta 3): ISO from CTD PMID:16027735
- Afg3l2 (AFG3 like matrix AAA peptidase subunit 2): ISO from ClinVar PMID:20725928
- Alb (albumin): IAGP PMID:6468510
- Aldh18a1 (aldehyde dehydrogenase 18 family, member A1): ISO from ClinVar PMID:21739576
- Alms1 (ALMS1, centrosome and basal body associated protein): ISO from ClinVar PMID:22876109
- Angptl4 (angiopoietin-like 4): ISO PMID:12401877; ISO PMID:15837923
- Apc (APC regulator of WNT signaling pathway): ISO from CTD PMID:17546600
- Apoa1 (apolipoprotein A1): ISO from ClinVar PMID:25741868
- Apob (apolipoprotein B): ISO from ClinVar PMID:10388479; ISO from CTD PMID:17658632; ISO PMID:7627691 | treatment, ISO PMID:15716585
- Apobec1 (apolipoprotein B mRNA editing enzyme catalytic subunit 1): IDA PMID:11116209
- Apoc2 (apolipoprotein C2): susceptibility, ISO PMID:1782747
- Apoc3 (apolipoprotein C3): treatment, ISO PMID:23542898
- Apoe (apolipoprotein E): IMP PMID:29459263; IMP PMID:30796231; ISO from CTD PMID:11947894; 2 more | treatment, IDA PMID:22762542
- Asip (agouti signaling protein): ISO from CTD PMID:25620042
- Asxl2 (ASXL transcriptional regulator 2): ISO from ClinVar PMID:27693232
- Bbs1 (Bardet-Biedl syndrome 1): ISO from ClinVar PMID:15770229
- Bbs2 (Bardet-Biedl syndrome 2): ISO from ClinVar PMID:11567139
- Bbs4 (Bardet-Biedl syndrome 4): ISO from ClinVar PMID:28492532
- Bche (butyrylcholinesterase): ISO PMID:15219807
- Ccl2 (C-C motif chemokine ligand 2): treatment, ISO PMID:19525846
- Cd40lg (CD40 ligand): ISO PMID:21485068
- Cel (carboxyl ester lipase): ISO from ClinVar PMID:25741868
- Cep290 (centrosomal protein 290): ISO from ClinVar PMID:25741868
- Cpa1 (carboxypeptidase A1): ISO from ClinVar PMID:23955596
- Cpt2 (carnitine palmitoyltransferase 2): ISO from ClinVar PMID:10090476
- Crb2 (crumbs cell polarity complex component 2): ISO from ClinVar PMID:15851977
- Crp (C-reactive protein): IEP PMID:24308182
- Cyp2e1 (cytochrome P450, family 2, subfamily e, polypeptide 1): IEP PMID:23002367
- F3 (coagulation factor III, tissue factor): ISO PMID:8914465
- F7 (coagulation factor VII): IEP PMID:11776312
- Fbn1 (fibrillin 1): ISO from ClinVar PMID:19293843
- Gba1 (glucosylceramidase beta 1): ISO from ClinVar PMID:10079102
- Gcg (glucagon): ISO from CTD PMID:69995
- Gck (glucokinase): ISO from ClinVar PMID:12442280
- Gfpt1 (glutamine fructose-6-phosphate transaminase 1): IEP PMID:16555472
- Glis3 (GLIS family zinc finger 3): ISO from ClinVar PMID:28492532
- Gnas (GNAS complex locus): ISO from ClinVar PMID:11784876
- Gnb3 (G protein subunit beta 3): susceptibility, ISO PMID:17161225
- Gpihbp1 (glycosylphosphatidylinositol anchored high density lipoprotein binding protein 1): ISO from ClinVar PMID:21816778
- Hnf1a (HNF1 homeobox A): ISO from ClinVar PMID:10333057
- Hsd11b1 (hydroxysteroid 11-beta dehydrogenase 1): IEP PMID:14697232
- Ift172 (intraflagellar transport 172): ISO from ClinVar PMID:25741868
- Ift74 (intraflagellar transport 74): ISO from ClinVar PMID:25741868
- Irf9 (interferon regulatory factor 9): IEP PMID:32462510
- Irs1 (insulin receptor substrate 1): ISO from CTD PMID:10591678
- Itgam (integrin subunit alpha M): ISO PMID:18788855 | exacerbates, ISO PMID:17869258
- Kcna1 (potassium voltage-gated channel subfamily A member 1): ISO from ClinVar PMID:28492532
- Kcnj11 (potassium inwardly-rectifying channel, subfamily J, member 11): ISO from ClinVar PMID:15562009
- Kl (Klotho): IDA PMID:10892340
- Ksr2 (kinase suppressor of ras 2): ISO from ClinVar PMID:24209692
- Lcat (lecithin cholesterol acyltransferase): IDA PMID:12935429
- Ldlr (low density lipoprotein receptor): IMP PMID:29459263; ISO from ClinVar PMID:10882754; ISO from CTD PMID:11947894
- Ldlr<em1Dlli>: IMP PMID:29459263
- Lep (leptin): IEP PMID:17671736
- Lepr (leptin receptor): ISO from CTD PMID:25222487
- Lig3 (DNA ligase 3): ISO from ClinVar PMID:25741868
- Lipc (lipase C, hepatic type): IDA PMID:12935429; ISO from ClinVar PMID:12777476; ISO from CTD PMID:1883393
- Lmf1 (lipase maturation factor 1): ISO from ClinVar PMID:25741868
- Lmx1b (LIM homeobox transcription factor 1 beta): ISO from CTD PMID:20199424
- Lpl (lipoprotein lipase): ISO from ClinVar; ISO from CTD PMID:17658632 | treatment, IDA PMID:29931882
- Mc4r (melanocortin 4 receptor): ISO from ClinVar PMID:10078568
- Mir125a (microRNA 125a): ISO PMID:31988048
- Mir126b (microRNA 126b): ameliorates, ISO PMID:24584117
- Mks1 (MKS transition zone complex subunit 1): ISO from ClinVar PMID:24608809
- Mmp9 (matrix metallopeptidase 9): ISO PMID:16490430
- Mthfr (methylenetetrahydrofolate reductase): ISO from ClinVar PMID:25741868
- Mttp (microsomal triglyceride transfer protein): IEP PMID:12191589; ISO from ClinVar
- Mybpc3 (myosin binding protein C3): ISO from ClinVar PMID:15519027
- Neil1 (nei-like DNA glycosylase 1): ISO from CTD PMID:21285402
- Nos3 (nitric oxide synthase 3): IEP PMID:17895290; ISO from CTD PMID:11457755
- Opa1 (OPA1, mitochondrial dynamin like GTPase): ISO from ClinVar PMID:11440988
- Pax4 (paired box 4): ISO from ClinVar PMID:25741868
- Pcsk9 (proprotein convertase subtilisin/kexin type 9): ISO from ClinVar PMID:17316651
- Pdx1 (pancreatic and duodenal homeobox 1): ISO from ClinVar PMID:25741868
- Phip (PHIP subunit of CUL4-Ring ligase complex): ISO from ClinVar PMID:28492532
- Plau (plasminogen activator, urokinase): ISO PMID:22119245
- Pomc (proopiomelanocortin): ISO from ClinVar PMID:25741868
- Ppara (peroxisome proliferator activated receptor alpha): ISO from CTD PMID:21640707
- Pparg (peroxisome proliferator-activated receptor gamma): ISO from ClinVar PMID:21479595
- Ppargc1b (PPARG coactivator 1 beta): ISO from CTD PMID:17932310
- Ppbp (pro-platelet basic protein): ISO PMID:35734636
- Prmt7 (protein arginine methyltransferase 7): ISO from ClinVar PMID:25741868
- Ptf1a (pancreas associated transcription factor 1a): ISO from ClinVar PMID:28492532
- Rbck1 (RANBP2-type and C3HC4-type zinc finger containing 1): ISO from ClinVar PMID:23104095
- Rgn (regucalcin): IMP PMID:15375596
- Sdc1 (syndecan 1): IMP PMID:17403197
- Sdccag8 (SHH signaling and ciliogenesis regulator SDCCAG8): ISO from ClinVar PMID:25741868
- Serpinc1 (serpin family C member 1): IEP PMID:17283885
- Serpinf2 (serpin family F member 2): IEP PMID:2313941
- Shc1 (SHC adaptor protein 1): HEP PMID:15044008
- Slc20a2 (solute carrier family 20 member 2): ISO from ClinVar PMID:25741868
- Slc27a1 (solute carrier family 27 member 1): IEP PMID:15281014
- Slc5a2 (solute carrier family 5 member 2): ISO from ClinVar PMID:14569097
- Smarcd1 (SWI/SNF related BAF chromatin remodeling complex subunit D1): IEP PMID:24615205
- Soat1 (sterol O-acyltransferase 1): ISO PMID:22022387
- Srebf1 (sterol regulatory element binding transcription factor 1): treatment, ISO PMID:29197188
- Tfpi (tissue factor pathway inhibitor): ISO PMID:8914465
- Tgfb1 (transforming growth factor, beta 1): IEP PMID:19001732 | treatment, IDA PMID:16834981
- Vcam1 (vascular cell adhesion molecule 1): IEP PMID:18159007
- Vldlr (very low density lipoprotein receptor): ISO PMID:10985956
- Vps13b (vacuolar protein sorting 13 homolog B): ISO from ClinVar PMID:25741868
- Wfs1 (wolframin ER transmembrane glycoprotein): ISO from ClinVar PMID:11244483
- Ywhae (tyrosine 3-monooxygenase/tryptophan 5-monooxygenase activation protein, epsilon): ISO from ClinVar PMID:25741868

Genes annotated directly: ISO from ClinVar (5):
- Cav1 (caveolin 1)
- Cul4b (cullin 4B)
- Elovl5 (ELOVL fatty acid elongase 5)
- Rfx6 (regulatory factor X, 6)
- Sim1 (SIM bHLH transcription factor 1)

Further genes annotated to more specific terms (286):
Il6st St6galnac1 Ocrl Poc1a Atp8a1 Alpl Scn4a Hspd1 mt-Co1 Col12a1 Edn1 Casp3 Tnfrsf13b mt-Nd1 Acp1 Kcnq1 Nr4a3 Nlrp3 Ncf1 Cd40 Slc6a8 Plin2 Vegfa Aebp1 Samd8
Col2a1 Apoa5 Flna Apoa4 Prdm16 Serpine1 Kras Fbxw4 Fh Pltp Hmgcr Hmbs Gpr17 Socs3 Ces1d Eng Lipi Tlr2 Pappa Cela2a Soat2 Man2b1 Hbb-b1 Lig4 Ahsg
Ppp1r17 Lipe Efcab5 Acaca Ehmt1 Mlxipl Abca8 Hacl1 Mtor Prkar1a Acadm Hmgcs2 Ash1l Ahr Lta Col1a2 Scn5a Gjb2 Cpb2 Pikfyve Cyp51 Spty2d1 Esco2 Rpgrip1l Pik3cd
G6pc1 Cftr Sptlc2 Pycr1 Col5a1 Socs1 Sdhd Notch3 Trib1 Atm Csf1 Lmna Ctf1 Abca5 Nr4a1m1Mcwi Fpr1 Vwf Scaf1 Pibf1 Haao Ins2 Mbtps2 Agmo Nod2 Ffar1
Btd Hnrnpu Sele Add1 Txnip Npy Abcg5 Kif11 Npc1l1 Lrp1b Rps12 Abcb4 Creb3l3 Wrn Thbd Dgkg Ldlr<em1Sage> Ung Opn1sw Tlr4 Atp7b Scap Mib1 St6galnac5 Fbn2
Ears2 Trpm1 Inpp4b Angptl3 Nhej1 Itga7 Sucla2 Smarcal1 Acot1 Apoe<em1Ejt> Stat2 Clcn1 Smad3 Sod3 Gpam Dgat2 Insig1 G6pd Gfer Cyp1b1 Plekha5 Ndufb6 Mylk Phkg2 Dgkh
Abcb11 Bpnt1 Scd Plcg2 Inpp5f Hspb1 Gsr Apoc1 Fasn Agpat5 Msh6 Ldlr<em1> Mrtfb Nbas Smarca4 Rps20 Apoe<em1Sage> Ntm Myo1e Hp Xbp1 Lss Card11 Ctnna1 Ttn
Usf1 Ampd1 Col3a1 Dock8 Sqle Phka2 Apoh Icam1 Cr2 Sod2 Col4a1 Dmd Nr4a1 Fgf2 Acat2 Pon1 Agk Ephx2 Stap1 Gpd1 Dgat1 Fancg Cd36 Otog Fnta
Cyp4f1 Itgb2 Nox1 Met Lactb Mpo Ryr2 Gk Pdlim3 Scarb1 Acd Gckr Rbp4 Ldlrap1 Pole Plin1 Rchy1 Idua Npr2 Mir223 Pklr Napepld Pik3c2g Palb2 Insig2
Lep<em1Sage> Slc27a2 Casp9 Pip5k1b Acacb Akt1 Itih4 Hnf4a Pon2 Ctla4 Mefv Hadhb Opa3 Lamc1 Yars2 Chrnb2 Olr1 Fabp2 Mlycd Atg4d Slc2a10 Mvd Gpx3 Phka1 Slc2a1
Plcb4 Ghr Cyp7a1 Plekha3 Cckbr Nf1 Adamts2 Max Etfb Ppargc1a Apoa2 Srebf2 Phkb Tlk2 Il1b Umod Iars2 Cyp1a1 Unc13d Pla1a Gpr55 Zglp1 Ryr1 Psmg2 Slc39a13
Oxsm Ext2 Mif Abcc6 Stk11 Uggt1 Notch1 Pde5a Faslg Chek2 Ccdc78

Disease: familial hyperlipidemia
A lipid metabolism disease that is characterized by elevated levels of lipids in the blood.
Identifier: DOID:1168
Synonyms: familial hyperlipoproteinemia; hyperlipemia; hyperlipemias; hyperlipidaemia; hyperlipidemia; lipemia
Parent terms: is a lipid metabolism disorder; is a Dyslipidemias
Child terms with annotated genes: glycogen storage disease IX (4); familial chylomicronemia syndrome (5); hyperlipoproteinemia type V (1); familial combined hyperlipidemia (16); Hypercholesterolemia (235); Hypertriglyceridemia (106); Hepatic Lipase Deficiency (1); Hyperlipoproteinemias (87)
